# Granular cells, Skin

Organism: Homo sapiens
Source: singleCellBase
Tissue: Skin

Markers, PMID 33238152 (1):
FLG

Papers: A Single-Cell Transcriptomic Atlas of Human Skin Aging
